# positive regulation of neuron apoptotic process

Organism: Homo sapiens
Source: Gene Ontology annotations
Aspect: biological process
Evidence codes: IBA biological aspect of ancestor; IDA direct assay; IEA electronic annotation; IGI genetic interaction; IMP mutant phenotype; ISS sequence or structural similarity; NAS non-traceable author statement

Any process that activates or increases the frequency, rate or extent of cell death of neurons by apoptotic process.

Genes annotated directly (20):
- APP (amyloid beta precursor protein): involved in, IGI with UniProtKB:A6I0Z0 (occurs in cerebral cortex neuron) PMID:23164821; IGI with CLU PMID:23164821; IGI with CLU (occurs in intracellular anatomical structure) PMID:23164821; IDA (occurs in neuroblast (sensu Vertebrata)) PMID:29371969
- CASP8 (caspase 8): involved in, IBA; IEA
- NOS1 (nitric oxide synthase 1): acts upstream of, IMP (occurs in neuron) PMID:28089352
- CASP2 (caspase 2): involved in, IBA; IEA
- DDIT3 (DNA damage inducible transcript 3): involved in, IMP (part of response to endoplasmic reticulum stress) PMID:22761832; ISS; IEA
- FOXO3 (forkhead box O3): involved in, IMP PMID:10102273
- TNF (tumor necrosis factor): involved in, ISS (part of microglial cell activation); IEA
- PRNP (prion protein (Kanno blood group)): involved in, IMP PMID:20564047
- TFAP2B (transcription factor AP-2 beta): involved in, IDA PMID:20607706
- CASP1 (caspase 1): involved in, NAS PMID:26599267
- CASP3 (caspase 3): involved in, IBA; IEA
- MIR98 (microRNA 98): involved in, IMP (part of cellular response to amyloid-beta) PMID:27541017
- BAX (BCL2 associated X, apoptosis regulator): involved in, IDA PMID:15637643; IBA
- TFAP2A (transcription factor AP-2 alpha): involved in, IDA PMID:20607706
- PHB1 (prohibitin 1): acts upstream of, IGI with FBXO7 PMID:26310625
- TGFB2 (transforming growth factor beta 2): involved in, IDA PMID:16227582
- CTNNB1 (catenin beta 1): involved in, IDA (occurs in midbrain dopaminergic neuron) PMID:19591802
- BACE1 (beta-secretase 1): involved in, IGI with APP (occurs in neuroblast (sensu Vertebrata)) PMID:29371969
- MIR200A (microRNA 200a): involved in, ISS (part of cellular response to amyloid-beta)
- PCSK9 (proprotein convertase subtilisin/kexin type 9): involved in, IMP PMID:17051583; IEA

Genes annotated directly: involved in, IEA (15):
ABL1, AIFM1, FASLG, FIS1, GRIK2, HRK, HTR2A, ITGA1, LCN2, MAP3K11, MYB, PITX3, RIPK1, ST8SIA2, TRAF7

Genes annotated directly: involved in, IBA (13):
CASP14 CASP9 PAWR CFLAR CASP12 CASP7 CASP5 GSK3A CASP10 CASP6 MCL1 CASP4 GSK3B

Genes annotated directly: involved in, ISS; IEA (4):
ATF4, BBC3, GRN, NUPR1

Genes annotated directly: involved in, ISS (7):
- SRPK2 (SRSF protein kinase 2)
- CDK5R1 (cyclin dependent kinase 5 regulatory subunit 1)
- RILPL1 (Rab interacting lysosomal protein like 1)
- NF1 (neurofibromin 1)
- CDK5 (cyclin dependent kinase 5)
- CCL3 (C-C motif chemokine ligand 3)
- EPHA7 (EPH receptor A7)

Complexes and other annotated entities (1):
- Caspase-1 complex: involved in, NAS PMID:26599267

Further genes annotated to more specific terms (3):
MMP2, ADCY10, FBXW7

Identifier: GO:0043525
Synonyms: positive regulation of programmed cell death, neurons; up regulation of neuron apoptosis; up-regulation of neuron apoptosis; upregulation of neuron apoptosis
Parent terms: is a positive regulation of apoptotic process; is a regulation of neuron apoptotic process
Regulates: positively regulates neuron apoptotic process
Child terms with annotated genes: positive regulation of hippocampal neuron apoptotic process (1); positive regulation of oxidative stress-induced neuron intrinsic apoptotic signaling pathway (4)
